megakaryocyte-erythroid-mast cell progenitor, bone marrow
Homo sapiens, Human Reference Atlas ASCT+B tables

Located in: Bone marrow
Organ: bone marrow
References: https://doi.org/10.1038/ni.1889

Gene markers (8):
- CD34 (CD34 molecule)
- CTNNBL1 (catenin beta like 1)
- GATA1 (GATA binding protein 1)
- GATA2 (GATA binding protein 2)
- IL1B (interleukin 1 beta)
- PRSS57 (serine protease 57)
- SPINK2 (serine peptidase inhibitor Kazal type 2)
- TESPA1 (thymocyte expressed, positive selection associated 1)

Protein markers (9):
CD123+, CD135-, CD14-, CD16-, CD3-, CD34+, CD38+, CD45RA-, CD56+
